# red-green color blindness

Organism: Homo sapiens
Source: Alliance of Genome Resources disease annotations
Evidence codes: IAGP association of genotype and phenotype

Associated genes (1):
- OPN1MW (opsin 1, medium wave sensitive): implicated, IAGP

Identifier: DOID:13909
Synonyms: CBD; DCB; deutan colorblindness; deutan defect; DEUTERANOMALY; deuteranopia
Parent terms: is a color blindness
